Organism: Rattus norvegicus
Source: SMPDB, Enrichment Map gene sets
Note: members projected from human orthologs

Genes (15):
Abcb1a, Abcc3, Cyp3a73, Dnajb11, Erp29, Hspa5, Hyou1, Pdia2, Pdia4, Pdia6, Ptgs1, Ptgs2, Sdf2l1, Top2a, Ugt1a1

Pathway: Etoposide Action Pathway
Identifier: SMP0000442
